Organism: Candida dubliniensis CD36
Source: Gene Ontology annotations
Aspect: biological process
Evidence codes: IEA electronic annotation

Genes annotated directly: acts upstream of or within, IEA (13):
- TEP1 (putative phosphatidylinositol-3,4,5-trisphosphate 3-phosphatase)
- YVH1 (tyrosine protein phosphatase)
- CD36_50730 (uncharacterized protein)
- CPP1 (tyrosine/serine/threonine protein phosphatase)
- PTP3 (tyrosine protein phosphatase)
- CD36_08360 (phosphatidylinositol-3-phosphatase)
- SIW14 (putative tyrosine protein phosphatase)
- PTP2 (tyrosine protein phosphatase)
- CD36_04390 (triacylglycerol lipase)
- CD36_70780 (tyrosine/serine/threonine protein phosphatase)
- PPS1 (Pps1p)
- PTP1 (tyrosine protein phosphatase)
- CDC14 (phosphoprotein phosphatase)

Further genes annotated to more specific terms (5):
MIH1, PTC1, PTC6, PTC5, PTC2

GO term: dephosphorylation
The process of removing one or more phosphoric (ester or anhydride) residues from a molecule.
Identifier: GO:0016311
Parent terms: is a phosphate-containing compound metabolic process
Child terms with annotated genes: protein dephosphorylation (14)
